Organism: Homo sapiens
Source: Enrichr library Cancer Cell Line Encyclopedia
Set type: genes highly expressed in a cancer cell line relative to other lines
Resource: https://portals.broadinstitute.org/ccle/home

Genes (222):
ACSL6 AIFM3 ALDH1B1 ANKRD40CL ANKS4B ANO9 AOAH APOBEC1 ASCL2 ATP10B B3GNT8 B4GALNT4 BCL2L14 BICDL2 BTNL3 C1orf105 C3orf85 C6orf15 C9orf152 CA9 CALCA CALML4 CAPN12 CCDC83 CCL24
CD300LD-AS1 CDH17 CDHR1 CDHR5 CDX1 CDX2 CEACAM5 CEL CFTR CHDH CIMIP2C CLDN2 CLRN3 CSTPP1 CTTNBP2 CXCR2 CYP39A1 CYP4X1 DACH1 DEFA6 DENND4C DIP2C-AS1 DMBT1 DPEP1 DRD2
DUSP8 EDAR ENGASE ENPP3 EPHB3 EPS8L3 ERN2 FABP1 FAM3D FAXDC2 FBXL8 FLJ32063 FOXA3 FOXD2 FUT2 FUT3 FUT6 GLOD5 GPA33 GPR155 GPR15LG GPR35 GUCA2A GUCY2C HCG9
HEPH HOTTIP HOXA11-AS HOXB8 HOXB9 IHH IL17RE IL22RA1 IL33 IYD KCNQ1OT1 KLHL31 KLK1 KLK15 KRT20 LARGE2 LEFTY1 LENG9 LFNG LGALS4 LGR5 LOC100127888 LOC100128893 LOC100129463 LOC100289255
LOC100505782 LOC100505933 LOC100506075 LOC100506373 LOC100506591 LOC100506757 LOC100506860 LOC100507410 LOC100507520 LOC100507562 LOC113230 LOC151162 LOC254099 LOC404266 LOC641467 LOC646168 LOC646627 LOC729121 LOC732275 LRATD1 LRP4 LRRC19 LRRC31 LRRC36 LY6G6D
MGAT5 MLEC MLXIP MOGAT3 MUC12 MUC13 MUC20 MUC3A MYH7B MYO15B NAT2 NMNAT3 NOX1 NOXO1 NR1I2 OLFM4 OR51E1 OR7A10 OSBPL2 OXGR1 PALD1 PCDH19 PDPK1 PEX16 PGGHG
PHGR1 PLA2G10 PLA2G4F PLEKHB1 PLEKHS1 PMFBP1 PNLIPRP2 POF1B PPP1R14D PRAC1 PRAP1 PRB3 PROM1 PTPRO RASSF10 RBP2 REG1A REG3A REPS2 RGMB RIIAD1 RIPK3 RNF114 RNF186 RNF43
RUBCNL SACK1E SAMD3 SAXO5 SERPINA7 SFTPA2 SHISA6 SLAMF6 SLC12A2 SLC26A3 SLC28A3 SLC39A2 SLC44A4 SLC5A1 SLC5A9 SLC6A6 SMOC2 SOX9-AS1 SPACA4 SPHK2 SPINK1 SPINK4 SPINT3 SPMIP10 STX19
STYXL2 SYNPR TFCP2L1 TGM6 TIMM10B TINAG TLDC2 TMEM51-AS1 TMEM63A TNNC2 TP53BP1 TRABD2A TRIM31 TTC16 UCKL1 USH1C USP54 VIL1 VSNL1 WNK2 ZBTB45 ZNF511

Gene list: HCC56 LARGE INTESTINE
